Ectopic Anterior Pituitary Gland
Homo sapiens, Harmonizome dataset DisGeNET Gene-Disease Associations

Link: https://www.disgenet.org/browser/0/1/0/C4022751
Set type: disease
Association: gene-disease associations curated from genetic association studies
Measurement: genetic association by data aggregation from genome-wide association and other genetic association studies

Genes (7):
GLI2, HESX1, LHX4, OTX2, POU1F1, PROP1, SOX3
